Organism: Bos taurus
Source: Gene Ontology annotations
Aspect: molecular function
Evidence codes: IEA electronic annotation; ISS sequence or structural similarity

Genes annotated directly (1):
- ITPK1 (inositol-tetrakisphosphate 1-kinase): enables, ISS; IEA

GO term: inositol-3,4,6-trisphosphate 1-kinase activity
Catalysis of the reaction: 1D-myo-inositol 3,4,6-trisphosphate + ATP = 1D-myo-inositol 1,3,4,6-tetrakisphosphate + ADP + H+.
Identifier: GO:0052835
Synonyms: inositol 3,4,6-trisphosphate 1-kinase activity
Parent terms: is a inositol trisphosphate kinase activity
